Organism: Homo sapiens
Source: DisGeNET, all sources
Class: Neoplastic Process

Score 0.1 to 0.3 (1):
TP53

Score below 0.1, mostly text-mined (67):
ERBB2, ESR1, PGR, CDKN2A, PTCH1, SKP2, GDF15, AKT1, ALK, ANXA6, APOA1, B2M, BCL2, BRCA1, BRAF, BRCA2, CA9, CALCR, CALR, CASP7, CTSD, CYP19A1, DAPK1, NQO1, DLAT,
EDNRB, ESR2, F9, GATA3, HOXA9, KRAS, L1CAM, LPA, SMAD4, MMP9, MMP14, MST1R, MT-CO2, NGFR, NOTCH1, TAS2R38, PTEN, PTGS2, RAB1A, RAD51, RET, S100A6, CCL2, SLC6A8, TCF3,
VIM, CCDC6, SPHK1, PDPN, LAMP3, CD274, CMTR2, WDR19, NANOG, UBASH3B, HT, OR10A4, MIR125A, MIR375, MIR608, MTCO2P12, H3P10

Disease: Locally Recurrent Malignant Neoplasm
UMLS: C2986682
